Organism: Homo sapiens
Source: Enrichr library CCLE Proteomics 2020
Set type: proteins with high abundance in a cell line or tissue by mass spectrometry
Resource: https://portals.broadinstitute.org/ccle

Genes (223):
AEBP1, ALDH1A3, AMD1, ANKRD13B, ANKRD44, ANKS1A, ANKS1B, ANXA5, AOAH, AP1S2, AP5M1, ARHGAP24, ARHGAP5, ARHGEF4, ASB9, ASF1A, ATM, BBS9, BCHE, BPNT1, C1orf21, CA4, CACNA1C, CD33, CHL1,
CHML, CMTM7, CNOT6, COL15A1, COL19A1, CORO2B, CSPG4, CSRP3, CUX1, CYGB, CYTH2, CYTH3, DCDC1, DCLK1, DCPS, DCT, DLL3, DNAH1, DOCK10, DOLK, DUSP4, DYNLL1, DYNLT3, EDEM1, EDNRB,
ELOVL2, EML5, ENDOD1, ENDOV, ENOX2, ENPEP, EPM2A, FABP7, FAM89A, FAP, FBXO7, FGF13, FGGY, FMN1, FMO4, FOXD3, FRMD4A, FRMD5, FSCN1, GAS7, GJB1, GLB1L, GPCPD1, GPR143, GPX1,
GREB1, GSN, GSTZ1, GYPC, HEXB, HOXB7, HPN, HSPA12A, IFT27, IFT88, IGHG3, IGSF3, INPP5E, INPP5F, ITGA2B, ITIH5, ITPK1, KCMF1, KCTD21, KIAA1549L, KIF26A, KLHL25, KMT5A, LANCL1, LIMD1,
LMF1, LOXL3, LOXL4, LRCH1, LRP12, MAGED2, MAMLD1, MAP3K11, MAP7D2, MATK, MEF2A, MGAM, MIA, MLXIPL, MYH10, MYO10, MYO5A, MYOC, NAPB, NDRG1, NELL1, NFATC2, NKIRAS1, NME1, NMNAT1,
NOXO1, NPL, NPR2, NQO1, OLFM4, PACSIN2, PAN2, PDGFA, PEX7, PFKFB4, PGAM2, PGM1, PIR, PITPNA, PKIG, PKM, PLA2G4A, PMEL, POU3F2, PRAME, PREP, PRKAR2B, PRKCE, PSG5, PSMA2,
PSMA8, PTGFRN, PTPN9, QDPR, RAB28, RAB38, RB1, RENBP, RGS12, RIN3, RNASE1, RNF135, RO60, RPS6KA5, S100B, SAAL1, SAT2, SDC3, SELENOH, SELENOM, SESN3, SFI1, SGCD, SH2B3, SIGLEC10,
SIPA1L2, SLC22A9, SLC2A4RG, SLC5A1, SLC67A1, SLC6A8, SLITRK4, SNRNP48, SNX1, SOX10, SOX9, SPIRE2, SPPL3, SPRY4, SSH1, ST3GAL6, STAC, STAC3, STAT5A, STK10, STON1, STRN, STXBP1, STXBP5, STYX,
SYNGR1, TBCK, TCF12, TDRD3, TDRD7, TEX30, TRAPPC6A, TREM1, TRIM9, TRO, TTBK1, TTC5, TUBA8, TUBGCP5, TUBGCP6, TYR, USP48, WDR47, WDR7, WTIP, ZHX1, ZNF696, ZNF777

Gene list: WM2664 SKIN TenPx02
